GO term: microtubule nucleator activity
Species: Candida albicans SC5314
Database: Gene Ontology annotations
Description: The action of a molecule that provides a shape mimicking the end of a microtubule to seed the formation of a new microtubule via self-assembly.
Identifier: GO:0140490
Synonyms: microtubule nucleation template activity
Parent terms: is a molecular template activity
Aspect: molecular function
Evidence codes: IBA biological aspect of ancestor

Genes annotated directly (1):
- TUB4 (gamma-tubulin): enables, IBA
